Organism: Homo sapiens
Source: MSigDB 2026.2.Hs, GO molecular function

Members (9):
- BEX3 (brain expressed X-linked 3)
- EFNA5 (ephrin A5)
- FRS2 (fibroblast growth factor receptor substrate 2)
- GRB2 (growth factor receptor bound protein 2)
- NTF3 (neurotrophin 3)
- NTRK1 (neurotrophic receptor tyrosine kinase 1)
- PIK3R1 (phosphoinositide-3-kinase regulatory subunit 1)
- PLCG1 (phospholipase C gamma 1)
- SHC1 (SHC adaptor protein 1)

Gene list: GOMF_NEUROTROPHIN_RECEPTOR_BINDING
neurotrophin receptor binding
Exact source: GO:0005165
